Organism: Canis lupus familiaris
Source: Gene Ontology annotations
Aspect: biological process
Evidence codes: IEA electronic annotation

Genes annotated directly: involved in, IEA (5):
CALHM1, CALHM3, MAT2A, TMEM120B, ZNF777

Further genes annotated to more specific terms (9):
CPSF7 GRIA3 GRIN1 GRIN2B HSD17B8 KRT1 KRT10 PKD2 RRM1

GO term: protein heterooligomerization
The process of creating protein oligomers, compounds composed of a small number, usually between three and ten, of component monomers that are not all identical. Oligomers may be formed by the polymerization of a number of monomers or the depolymerization of a large protein polymer.
Identifier: GO:0051291
Synonyms: protein heterooligomer assembly; protein heterooligomer biosynthesis; protein heterooligomer biosynthetic process; protein heterooligomer formation
Parent terms: is a protein complex oligomerization
Child terms with annotated genes: protein heterotetramerization (9)
